Phenotype: abnormal kidney physiology
Species: Mus musculus
Database: Mouse Genome Informatics, Mammalian Phenotype annotations of single-gene genotypes
Description: any functional anomaly and/or activity of either of the two excretory organs that filter wastes (especially urea) from the blood and excrete them and water in urine
Identifier: MP:0002136
Synonyms: abnormal kidney function; abnormal renal physiology; kidney malfunction; kidney/renal system: functional anomalies; renal dysfunction; renal functional abnormality
Parent terms: is a abnormal renal/urinary system physiology
Child terms with annotated genes: renal tubular acidosis (9); kidney hemorrhage (14); kidney inflammation (172); vesicoureteral reflux (6); nephrolithiasis (7); kidney failure (46); abnormal susceptibility to kidney reperfusion injury (24); abnormal renal plasma flow rate (9); abnormal renal vascular resistance (7); abnormal renal reabsorption (34); abnormal tubuloglomerular feedback response (3); abnormal kidney apoptosis (53); abnormal renal transport (22); abnormal kidney cell proliferation (27); abnormal renal water homeostasis (10); abnormal kidney epithelial cell primary cilium physiology (1); renal ischemia (1); abnormal podocyte physiology (6); abnormal renal filtration (53); isosthenuria (2)
Further genes annotated only to more specific terms: 309

Genes whose perturbation gives this phenotype (65):
- Abcc2 (ATP-binding cassette, sub-family C member 2): Abcc2<tm1Ahs>/Abcc2<tm1Ahs> PMID:16611851
- Abcg2 (ATP binding cassette subfamily G member 2 (Junior blood group)): Abcg2<em1Omw>/Abcg2<em1Omw> PMID:32488095
- Agtr1a (angiotensin II receptor, type 1a): Agtr1a<tm1Ecl>/Agtr1a<tm1Ecl> PMID:17607364
- Ak6 (adenylate kinase 6): Ak6<tm1.1Zhexf>/Ak6<+> PMID:27477389
- Aqp2 (aquaporin 2): Aqp2<F204V>/Aqp2<F204V> PMID:16121255
- Aqp7 (aquaporin 7): Aqp7<tm1.1Suc>/Aqp7<tm1.1Suc> PMID:15998844
- Arid5b (AT-rich interaction domain 5B): Arid5b<Gt(ROSA)75Sor>/Arid5b<Gt(ROSA)75Sor> PMID:17143286
- Avpr2 (arginine vasopressin receptor 2): Avpr2<tm1Jwe>/Avpr2<+> PMID:11104789
- Bdkrb2 (bradykinin receptor, beta 2): Bdkrb2<tm1Jfh>/Bdkrb2<tm1Jfh> PMID:12560214
- Bloc1s4 (biogenesis of lysosomal organelles complex-1, subunit 4, cappuccino): Bloc1s4<cno>/Bloc1s4<cno> PMID:11110696
- Bloc1s6 (biogenesis of lysosomal organelles complex-1, subunit 6, pallidin): Bloc1s6<pa>/Bloc1s6<pa> PMID:115747
- Bsnd (barttin CLCNK type accessory beta subunit): Bsnd<tm1.1Suc>/Bsnd<tm1.1Suc> PMID:21593186
- Cd2ap (CD2-associated protein): Cd2ap<tm1Shaw>/Cd2ap<+> PMID:12764198
- Cldn17 (claudin 17): Cldn17<em#Prso>/Cldn17<em#Prso> PMID:35681477
- Clic5 (chloride intracellular channel 5): Clic5<jbg>/Clic5<jbg> PMID:20335315
- Col4a1 (collagen, type IV, alpha 1): Col4a1<tm1.1Ics>/Col4a1<tm1.1Ics> PMID:26260163; Col4a1<tm1.1Ics>/Col4a1<+> PMID:26260163
- Cyp2c23 (cytochrome P450, family 2, subfamily c, polypeptide 23): Cyp2c23<Gt(OST85045)Lex>/Cyp2c23<Gt(OST85045)Lex> PMID:22184322
- Dmp1 (dentin matrix protein 1): Dmp1<tm1Mis>/Dmp1<tm1Mis> PMID:17033621
- Drd5 (dopamine receptor D5): Drd5<tm1Sib>/Drd5<tm1Sib> PMID:15598876
- Dtnbp1 (dystrobrevin binding protein 1): Dtnbp1<sdy>/Dtnbp1<sdy> PMID:1936982
- Ercc1 (excision repair cross-complementing rodent repair deficiency, complementation group 1): Ercc1<tm1Jhjh>/Ercc1<tm1Jhjh> PMID:17183314
- Esr1 (estrogen receptor 1 (alpha)): Esr1<tm1Ksk>/Esr1<tm1Ksk> PMID:14745006
- Fas (Fas cell surface death receptor): Fas<lpr>/Fas<lpr> PMID:17142777
- Galc (galactosylceramidase): Galc<twi>/Galc<twi> PMID:6693925
- Gpr68 (G protein-coupled receptor 68): Gpr68<tm1Dgen>/Gpr68<tm1Dgen> PMID:22508039
- Grn (granulin): Grn<tm1.1Aidi>/Grn<tm1.1Aidi> PMID:30271659
- Guca2b (guanylate cyclase activator 2b): Guca2b<tm1Lorz>/Guca2b<tm1Lorz> PMID:14561709
- Hp (haptoglobin): Hp<tm1Skl>/Hp<tm1Skl> PMID:9731043
- Hps1 (HPS1, biogenesis of lysosomal organelles complex 3 subunit 1): Hps1<ep>/Hps1<ep> PMID:115747
- Hps5 (HPS5, biogenesis of lysosomal organelles complex 2 subunit 2): Hps5<ru2-mr>/Hps5<ru2-mr> PMID:6776948
- Hpx (hemopexin): Hpx<tm1Altr>/Hpx<tm1Altr> PMID:10572107
- Hspa4l (heat shock protein 4 like): Hspa4l<tm1Imad>/Hspa4l<tm1Imad> PMID:16923965
- Il4 (interleukin 4): Il4<tm2Nnt>/Il4<tm2Nnt> PMID:12709397
- Kctd1 (potassium channel tetramerisation domain containing 1): Kctd1<Mhdahst014>/Kctd1<+> PMID:28818080
- Klhl2 (kelch-like 2, Mayven): Klhl2<em1Esoh>/Klhl2<em1Esoh> PMID:28414128; Klhl2<em2Esoh>/Klhl2<em2Esoh> PMID:28414128
- Lamb2 (laminin, beta 2): Lamb2<npht>/Lamb2<npht> PMID:24293254
- Lgals3 (lectin, galactose binding, soluble 3): Lgals3<tm1Poi>/Lgals3<tm1Poi> PMID:18202187
- Lgmn (legumain): Lgmn<tm1Cptr>/Lgmn<tm1Cptr> PMID:21292981
- Lin7c (lin-7 homolog C, crumbs cell polarity complex component): Lin7c<tm1Dsb>/Lin7c<tm1Dsb> PMID:17923534
- Lrpap1 (low density lipoprotein receptor-related protein associated protein 1): Lrpap1<tm1Her>/Lrpap1<tm1Her> PMID:12748857
- Map3k15 (mitogen-activated protein kinase kinase kinase 15): Map3k15<tm1Hijo>/Y PMID:23250415
- Mfge8 (milk fat globule EGF and factor V/VIII domain containing): Mfge8<Gt(KST227)Byg>/Mfge8<Gt(KST227)Byg> PMID:15834428
- Mir204 (microRNA 204): Mir204<tm1Liam>/Mir204<tm1Liam> PMID:32487559
- Mir379 (microRNA 379): Mir379<em1Rnat>/Mir379<em1Rnat> PMID:33398021
- Mmut (methylmalonyl-Coenzyme A mutase): Mmut<tm1Pai>/Mmut<tm1.1Mrb> PMID:27519416
- Nek8 (NIMA (never in mitosis gene a)-related expressed kinase 8): Nek8<tm1Bei>/Nek8<jck> PMID:23274954
- Nox4 (NADPH oxidase 4): Nox4<tm1.1Ams>/Nox4<tm1.1Ams> PMID:20921387
- Pde1a (phosphodiesterase 1A, calmodulin-dependent): Pde1a<em1Cjwa>/Pde1a<em1Cjwa> PMID:28750036; Pde1a<em2Cjwa>/Pde1a<em2Cjwa> PMID:28750036
- Pdgfrb (platelet derived growth factor receptor, beta polypeptide): Pdgfrb<tm4Sor>/Pdgfrb<tm4Sor> PMID:11124809
- Pex2 (peroxisomal biogenesis factor 2): Pex2<tm1Plf>/Pex2<tm1Plf> PMID:12746876
- Psap (prosaposin): Psap<tm2Ggb>/Psap<tm2Ggb> PMID:18480170
- Rrm2b (ribonucleotide reductase M2 B (TP53 inducible)): Rrm2b<tm1Ynak>/Rrm2b<tm1Ynak> PMID:12858174
- Sgpl1 (sphingosine phosphate lyase 1): Sgpl1<Gt(ROSA)78Sor>/Sgpl1<Gt(ROSA)78Sor> PMID:17143286
- Slc12a1 (solute carrier family 12, member 1): Slc12a1<tm1Tkh>/Slc12a1<tm1Tkh> PMID:10779555
- Slc26a6 (solute carrier family 26, member 6): Slc26a6<tm1Sole>/Slc26a6<tm1Sole> PMID:15574486
- Slc4a1 (solute carrier family 4 (anion exchanger), member 1): Slc4a1<tm1Llp>/Slc4a1<tm1Llp> PMID:17409310
- Slc4a8 (solute carrier family 4 (anion exchanger), member 8): Slc4a8<tm1.1Doel>/Slc4a8<tm1.1Doel> PMID:20389022
- Stat4 (signal transducer and activator of transcription 4): Stat4<tm1Gru>/Stat4<tm1Gru> PMID:12709397
- Sucnr1 (succinate receptor 1): Sucnr1<tm1Lex>/Sucnr1<tm1Lex> PMID:18535668
- Sugct (succinyl-CoA glutarate-CoA transferase): Sugct<tm1.2Kald>/Sugct<tm1.2Kald> PMID:31722069
- Tfap2b (transcription factor AP-2 beta): Tfap2b<tm1Rbu>/Tfap2b<tm1Rbu> PMID:12695560
- Tmem174 (transmembrane protein 174): Tmem174<tm1Myz>/Tmem174<tm1Myz> PMID:35459732
- Tnfaip2 (tumor necrosis factor, alpha-induced protein 2): Tnfaip2<tm1.1Ohno>/Tnfaip2<tm1.1Ohno> PMID:33722931
- Vps33a (VPS33A CORVET/HOPS core subunit): Vps33a<bf>/Vps33a<bf> PMID:849254
- Zfp950 (zinc finger protein 950): Zfp950<Gt(ROSA)76Sor>/Zfp950<Gt(ROSA)76Sor> PMID:17143286
